Organism: Xenopus laevis
Source: Gene Ontology annotations
Aspect: biological process
Evidence codes: IEA electronic annotation; ISS sequence or structural similarity

Genes annotated directly (5):
- dimt1.L: acts upstream of or within, IEA
- fbl.S (fibrillarin S homeolog): acts upstream of or within, ISS
- ftsj3.L (FtsJ RNA methyltransferase homolog 3 L homeolog): acts upstream of or within, IEA
- tfb1m.L (transcription factor B1, mitochondrial L homeolog): acts upstream of or within, ISS
- zcchc4.S (zinc finger CCHC-type containing 4 S homeolog): acts upstream of or within, IEA; ISS

Further genes annotated to more specific terms (4):
- nsun5.L (NOP2/Sun RNA methyltransferase 5 L homeolog)
- emg1.L (EMG1 N1-specific pseudouridine methyltransferase L homeolog)
- bud23.L
- emg1.S (EMG1 N1-specific pseudouridine methyltransferase S homeolog)

GO term: rRNA methylation
The posttranscriptional addition of methyl groups to specific residues in an rRNA molecule.
Identifier: GO:0031167
Parent terms: is a rRNA modification; is a RNA methylation
Child terms with annotated genes: rRNA base methylation (4)
